Organism: Mus musculus
Source: Alliance of Genome Resources disease annotations
Evidence codes: IEA electronic annotation

Associated genes (1):
- Pgap3 (post-GPI attachment to proteins 3): implicated via orthology, IEA based on PGAP3 (Hsa)

Further genes annotated to more specific terms (5):
Pigw, Pigyl, Pigv, Pigo, Pgap2

Disease: hyperphosphatasia with impaired intellectual development syndrome
An autosomal recessive intellectual developmental disorder characterized by hyperphosphatasia and intellectual disability. Distinctive facial features including hypertelorism, long palpebral fissures, a nose with a broad bridge and a rounded tip, downturned corners of the mouth, and a thin upper lip are also often observed.
Identifier: DOID:0070431
Synonyms: HPMRS; hyperphosphatasia-intellectual disability syndrome; hyperphosphatasia with intellectual disability syndrome; hyperphosphatasia with mental retardation; hyperphosphatasia with mental retardation syndrome; Mabry disease
Parent terms: is a autosomal recessive intellectual developmental disorder; is a phosphorus metabolism disease; is a Multiple Abnormalities
Child terms with annotated genes: hyperphosphatasia with impaired intellectual development syndrome 5 (1); hyperphosphatasia with impaired intellectual development syndrome 1 (1); hyperphosphatasia with impaired intellectual development syndrome 2 (1); hyperphosphatasia with impaired intellectual development syndrome 3 (1); hyperphosphatasia with impaired intellectual development syndrome 4 (1); hyperphosphatasia with impaired intellectual development syndrome 6 (1)
